# PD230830

Organism: Homo sapiens
Source: Probes & Drugs

Targets (4):
- SMN1 (survival of motor neuron 1, telomeric): biochemical pActivity 5.4
- ALDH1A1 (aldehyde dehydrogenase 1 family member A1): biochemical pActivity 5.1
- CASP1 (caspase 1): biochemical pActivity 5.4
- KDM4E (lysine demethylase 4E): biochemical pActivity 5.05
